NONMMUG032328
Mus musculus, miEAA, NPInter mature

microRNAs (10):
- mmu-miR-181a-5p
- mmu-miR-181c-5p
- mmu-miR-187-3p
- mmu-miR-199b-5p
- mmu-miR-218-5p
- mmu-miR-379-5p
- mmu-miR-411-3p
- mmu-miR-431-5p
- mmu-miR-670-3p
- mmu-miR-7002-3p
